CTP synthase (CTPS1)
Therapeutic Target Database, clinical trial target

Gene: CTPS1
Synonyms: Uridine triphosphate aminase; UTP:ammonia ligase (ADP-forming); UTP--ammonia ligase; Cytidine triphosphate synthetase; Cytidine 5'-triphosphate synthetase; CTPS1; CTP synthetase
Class: Carbon-nitrogen ligase
EC number: EC 6.3.4.2
Function: This enzyme is involved in the de novo synthesis of CTP, a precursor of DNA, RNA and phospholipids. Catalyzes the ATP- dependent amination of UTP to CTP with either L-glutamine or ammonia as a source of nitrogen. This enzyme and its product, CTP, play a crucial role in the proliferation of activated lymphocytes and therefore in immunity.

Drugs by highest clinical status
Phase 1: Cyclopentenylcytosine (inhibitor)
Discontinued in Phase 3: Acivicin (inhibitor)
Investigative: Cyclopentylcytosine (inhibitor); Carbodine (inhibitor); Cylopentenyl cytosine (inhibitor); 2-Methyl-2,4-Pentanediol (inhibitor)
